congenital myasthenic syndrome 13
Mus musculus, Alliance of Genome Resources disease annotations

A congenital myasthenic syndrome characterized by autosomal recessive inheritance of proximal muscle weakness, decremental response to repeated nerve stimulation in EMG studies, and favorable response to acetylcholinesterase inhibitors that has material basis in compound heterozygous mutation in the DPAGT1 gene on chromosome 11q23.

Identifier: DOID:0110676
Synonyms: CMS13; CMSTA2; congenital myasthenic syndrome 13 with tubular aggregates; congenital myasthenic syndrome with tubular aggregates 2
Parent terms: is a autosomal recessive disease; is a congenital myasthenic syndrome
Evidence codes: IEA electronic annotation

Associated genes (1):
- Dpagt1 (dolichyl-phosphate N-acetylglucosaminephosphotransferase 1): implicated via orthology, IEA based on DPAGT1 (Hsa)
